Gene set: membrane lipid metabolic process (GO:0006643)
Species: Drosophila melanogaster
Database: FlyEnrichr library GO Biological Process 2018
Set type: genes annotated to a Gene Ontology biological process

Genes (13):
Arv1, bwa, CDase, cert, CG1486, CG31139, rumi, Sap-r, Sk1, Sk2, Sply, sws, Torsin
